Factor: ASH2L (ASH2 like, histone lysine methyltransferase complex subunit) (part 1 of 3)
Species: Homo sapiens
Database: GTRD 20.06
Method: at least one ChIP-seq meta-cluster of the factor in the promoter, -1000 to +100 bp from the transcription start site

Bound genes (8630):
RNF166, C17orf67, NME6, AC010205.1, HYAL3, BABAM1, RALB, ARGLU1, AL160313.1, TPK1, RTKN2, ING2, RPL17-C18orf32, LIAS, TIGD1, ZKSCAN2-DT, MAGOH-DT, RHCE, AC009961.1, PDSS2, TBCA, SLC67A2, AC139530.1, DENND5B, ENSG00000273154,
RBM15, MTRES1, THADA, AC068724.1, VMA22, MIR4515, JMJD6, PLD3, AC069185.1, NUTM2A-AS1, UBE2L6, PEX16, USP6NL-AS1, ZNF790, METTL6, CIZ1, TXNDC5, TOMM6, MKI67, PET100, LEMD2, ZNF493, UBE2M, RANBP1, AL031665.2,
ARHGEF1, AC091271.1, PPP1R7, MAST1, ERGIC1, ITGB1, ISOC2, TYROBP, C1QL3, AL355001.2, ZNF510, VPS39, LINC01145, DROSHA, PAK1IP1, ATP5PB, ENSG00000223546, PLCB4, TEFM, ZNF680, SYMPK, CCR7, NME1, ZNF417, ENSG00000233730,
DMXL2, AL590787.1, IRGQ, SNORD45C, SYCP2, DHX37, ENSG00000264538, RASSF1, TRAF3IP2, RPAP2, SP2, HTT, RBM28, FAM161B, AADAT, TLCD3A, OIP5, CALCOCO2, PUS10, LINC01348, CLASRP, ENSG00000260729, ENSG00000273432, ACP1, SMARCD2,
FH, RRBP1, ZNF436, AC084082.1, LFNG, DPP8, CCDC91, C1QTNF6, WAC, MGA, SAMD15, ENSG00000266969, DHCR7, CFAP418, SSBP1, ENSG00000273269, FDX1, PPA1, ARAP2-AS1, AGBL5, PKP2, CDIPTOSP, ZNF222, ENSG00000280326, FAM135A-AS1,
BLOC1S1, RPS13, ZNF542P, ENSG00000253603, NOP58, DNAJC3-DT, LOC105370777, ENSG00000256073, AL731577.2, CHST2, XPO5, H2AZ1, GGNBP2, PRR12, ENSG00000271099, VRTN, ZCRB1, ENSG00000278966, MOSPD2, NFYC, ENSG00000256591, FOXJ3, SAAL1, LDB2, AC068473.5,
AC005614.1, ELAVL2, GPBP1L1, SAP30-DT, TUSC2, DNAJC1, ENSG00000267261, ENSG00000116957, CTCF, MBNL2, ZNF852, NAMPT, LONP1, ALDH4A1, ACTR2, ALDH6A1, FAM133B, ZNF148, TSPAN3, SLFN12, RPP21, SLC35A5, SRPRB, SPATA20, TFG,
AJUBA, GLI3, PRRG2, CHRAC1, EIF5, AKAP1, UBIAD1, ZNF540, HNRNPF, PPP4R3A, PPP1R13B, FAM199X, EIF3H, SERPINE1, RBM47, PTGIS, RAB24, EBLN3P, GPATCH11, BBS2, ENSG00000283635, FYCO1, CREBZF, MED19, RNFT1-DT,
HPD, ENSG00000196295, SECTM1, ENSG00000259132, TNPO3, PDLIM2, LANCL2, PADI2, RRP1, TIMM50, RAB12, ACTR5, TOP2A, THEM6, BRAF, PSMC2, CACYBP, DDB2, SPIN1, NBR1, STK17B, AC098850.2, MINDY1, DPH6, ENSG00000243024,
SNX19, RNU2-17P, EFCAB14, SNX14, WFDC3, PLA2G4C, AC020910.5, RAD54L, MED22, LIMS1, DNPEP-AS1, MRPL21, PCAT7, RRN3P1, AC110285.6, LINC02008, RBPJ, ATP2B1, GCC1, TIMM8B, LARP7, MAP2K4, FAABTP, MATN1, ULK3,
KLK2, IGF2R, TCAF1, TMEM223, SLAIN1, CALCR, SCO1, AL139412.1, RNF19A, PGM3, BTF3L4, ZNF268, IL23A, TMEM68, BET1, DRG2, DYRK4, LZIC, NHSL1, STRN, GTF2H2C, ZUP1, JAM3, G2E3, RBM45,
RPL24, DHFR2, LRRC23, RAN, ZFX-AS1, TMEM9B, ANKEF1, EIF4G1, DNAAF10, PGF, SNX11, DMAC2L, PDE8A, ENSG00000187534, ZNF862, RAET1E-AS1, ENSG00000275198, LINC01843, AL359878.1, PAWR, HCCS, LOC124900339, MIRLET7IHG, JRK, SMU1,
GNG4, CCT5, MCM10, FRG1, VCP, HMGXB3, ROGDI, MIPEP, EPM2A-DT, RAD51AP1, COXFA4L3, COPS5, NDFIP2-AS1, DDX39A, CPNE2, TCERG1, FBXL12, SRSF11, L3MBTL1, SLC66A3, AC006116.9, FAM20B, DDX60L, HNRNPLL, AURKB,
AC012313.9, ENSG00000213160, SYT17, ERCC3, ELOB, KDELR1, ACO2, KLHL27, RAB3IP-DT, KMT2C, RFXANK, MDGA2, ENSG00000228485, AAR2, VDAC1, ARPC3, FHAD1, SERINC3, AC090527.3, UNC13B, ZNF385D, FEM1A, MIR760, FN3K, SF3B4,
ZNF252P, TIMM9, AC004053.1, NPIPB2, ENSG00000272663, DCUN1D4, TTC9C, FRG1HP, SYAP1, CPOX, ZNF142, HS1BP3-IT1, AC103591.3, POLR3C, UBE2Q1, ENSG00000188223, CDC16, IFITM2, RBM48, B3GALT9, ATP6V1E2, PEF1, CLASP1, FAM227A, ANKRD42,
GTF2IRD1, PRR4, ENSG00000267827, HSBP1, INO80D, USP37, TMEM65, TSPAN6, ADGRL1, RP1, RNF13, AC002310.4, NUP54, CCNB2, ZNF425, DDX47, SLC35A4, PIERCE1, AMPD3, SLC6A6, WDR54, WWTR1-AS1, ZSWIM8, TJP1, ZNF394,
TADA2A, SEMA4B, TPRN, KIAA0586, SOCS4, FAM174C, TRAPPC5, KIF18A, ENSG00000259347, NUDCD3, AL390816.2, HDAC4, AP4M1, RPF1, ENSG00000259003, CCDC126, RN7SL473P, ABL2, HP1BP3, SUMO1, ENSG00000259424, CEP162, POLE4, ENSG00000279691, CC2D2B,
KAT6B, OTUD7B, E4F1, GLUD1P2, COPS7B, DPY19L4, CSE1L, SLC2A12, RFX3, SNORD15A, ENSG00000235363, ACTB, ZKSCAN4, KYAT3, CHMP5, ZDHHC3, TRIM37, RERG, RXYLT1, CSTF3-DT, E2F7, AC087752.3, MORF4L1, HS6ST3, EIF4E2,
CENPN, MED13, ERO1A, GOSR1, CMTR2, AP1AR, LOC100288637, ADGRF3, AKAP8, ZFP62, ZC3HAV1, STPG1, STK10, NDUFA13, NECAP1, CD2AP, ARCN1, HNRNPDL, LINS1, ENSG00000225880, ENSG00000269026, SKIDA1, CHD6, SURF2, ZNF830,
ATXN2-AS, NBEA, COPA, ENSG00000250243, RPL41, ZBED8L, HARBI1, AC010487.3, HCG18, SRR, ERLIN2, ST3GAL4, METTL2B, SSBP4, ING4, C12orf43, ENSG00000280152, AC015936.2, ZNF322, RPL26L1-AS1, ATG4B, MAPKAPK5-AS1, ENSG00000280331, DUSP19, ENSG00000276087,
HCCS-DT, H3C6, CLIC4, PUM3, ITFG2-AS1, TSPAN5, LOC100131496, CSTF3, ASL, ID4, LOC101929408, MIEF2, ALG10B, ENSG00000255507, IGFLR1, BAZ1B, STARD6, ENSG00000223745, SMARCAD1-DT, HSPB6, PUDP, CHD7, ZNF266, ZNF397, MDH1B,
NARF-AS2, DCBLD2, DNM1, BLZF1, ARHGEF37, CCDC12, ZNF106, PHRF1, MIR3678, ZNF43, NBN, ATAD5, ATP6V0B, CNIH1, DXO, ENSG00000276784, GYS1, LINC01788, TMED2, WDR59, PDCD4, CDON, C18orf54, ST7-AS1, ENSG00000281501,
HPS3, GNAO1, RASA1, ALKBH7, ENSG00000253582, DNAH1, LLPH-DT, MORN1, AC073389.1, RDH14, SETD5, MIR17HG, LMAN1, PUS1, BACC1, RNVU1-21, NUP214, AC021188.1, TEX2, NUP58, COMMD9, TCF12, SEPHS1, UGCG, IPO13,
SNRNP25, TP53INP1, TSPAN4, AP2A1, ENSG00000223508, CBFA2T2, SF3A3, YBX1, DICER1, ENSG00000258457, P2RY1, SDHAF3, HROB, METTL23, CCDC3, RAB1A, FNIP2, PRRC2C, ZNF407, EIF3G, ACOXL, SMG7, EBPL, HRAS, BHLHE40-AS1,
ANKMY2, SLC17A9, TAF11, AC068389.2, HSF2BP, NDUFAF7, SRP19, ENSG00000249898, PNRC2, MPV17, MPHOSPH8, DUS1L, TRDMT1, LNC-LBCS, ENSG00000272146, GRK3, MTHFS, ZHX3, UHRF2, RAB2A, ZNRF2, STX16-NPEPL1, MANEA-DT, CAMK2G, TCIRG1,
ERCC5, TBPL1, ZNF140, ENSG00000214559, TMCC1-DT, ATP5PD, ZNF362, FUNDC2, ENSG00000234678, CDNF, PBX3, SNRNP70, ZMIZ1-AS1, LAPTM4A, CCDC69, AL392172.1, KAT2B, ENSG00000283549, EIF2B2, CENPO, UQCRC2, ZNF724, XBP1, FAM120B, TXNL4A,
MOV10, APTX, BRWD1, DHDDS, KBTBD4, RPL17, THAP10, FAM222B, USP21, PNRC1, SIRT6, HINT2, ZNF581, RPL7AP60, DCAF7, HYOU1, CDC50A, CDIPT, GTF2A2, YAF2, RXFP3, CIMIP5, IL15RA, TTC23L, SEC23A,
SLF1, CDC37L1-DT, MYL11, RARS1, ENSG00000239985, WNT5A, CDK6, EXO5, ATOSA, DDHD1-DT, ST13, PIK3R1, PNO1, CRLS1, ZC3H18, GLMN, ASPH, ZNF189, CDK13, ZRSR2, RECK, SVBP, MORN2, IPMK, TMEM177,
ENSG00000265342, EIF2S1, METTL4, AIDA, RHBDD1, CEP95, HDAC3, IFT70B, VWA8-AS1, CCT7, ZNF527, COX16, ENSG00000272086, NDUFA12, DBI, GINS3, MYPOP, ATXN7L1, ATG12, UBE2A, COG3, H1-2, TMEM231, CTPS1, MTX2,
SYNCRIP, ENSG00000224467, ENSG00000247844, ATAD2B, SRGN, ZNF524, TMEM14C, NSMCE1-DT, COP1, UBE3D, EXOSC4, BLOC1S2, ZNF451, ZNF570, AF129075.2, DYNLT1, NAMPT-AS1, SFXN2, GOLT1A, PRR5-ARHGAP8, PTTG1, LINC00847, ZMAT2, MAP4, FLOT1,
AATF, EFCAB13, ENSG00000177738, MAP4K5, ALOXE3, NPHP3-ACAD11, AL121845.4, GLOD4, PTPRF, APP, SBNO1, DOHH, GOT1, ENSG00000158747, TWSG1-DT, PAQR9-AS1, CYB5B, MTFR1L, KDM6B, NETO2, ENSG00000258446, GFM2, B4GALT5, ENSG00000274934, SIT1,
SPAG4, DSEL, CENPT, ENSG00000245468, YKT6, SNX25, RTN4IP1, CCHCR1, TAT-AS1, ENSG00000229273, HSPA8, SLC9B1, EXOC3L4, PDCD6IP, VTA1, KDM5D, APLP2, ENSG00000280367, LHFPL1, ENSG00000276089, FAM156A, XRCC1, KLF16, FBXO38, SNAPC5,
APMAP, INTS6L-AS1, SLC25A4, ARF1, ARHGEF2-AS2, MSL2, HMOX1, METTL3, PARP4, G6PC1, ENSG00000231802, MRPL16, FLVCR1, ENSG00000269646, BLCAP, MED17, ENSG00000272205, ENSG00000266950, TNIP1, EZR, TBC1D9-AS1, SNORA13, CCNL1, THNSL1, TAF9B,
PIK3R4, ATR, TSPEAR-AS1, JMJD1C, AL162311.3, SPPL2A, TJP2, REL-DT, SYCE3, AL023803.3, CCNE2, PROSER1, RCOR1, RPL6, LSR, BMP8A, CFAP206, UBE2D1, ERCC6, EIF3M, BCL10, TXLNG, STRADB, SMC1B, ATF3,
HAUS1, RNF26, NATD1, MCEE, CCNI, TUT1, MPND, ACOX3, FAM117B, RBM39, TRIM6-TRIM34, MTERF3, ENSG00000282682, GATAD2A, RECQL, FAF1, ENSG00000271538, PIP5K1B, ENSG00000223635, ENSG00000269514, SEMA4C, SEC22C, POT1, MOK, PCSK7,
DIS3L-AS1, SLC5A3, ZBTB38, PIGBOS1, Y_RNA, CPSF2, ERLEC1, LNPEP, CNOT12, OARD1, AC008543.5, BEND6, PDPK1, HSPA6, ENSG00000274760, HOMER2, TPT1, DCTN2, AL136309.4, NSD1, PPM1N, DIS3L2, PNPLA3, EPS15L1, RAB21,
TAL2, PDE4A, WDR45, ARID1A, MTG1, ENSG00000239445, CFLAR, CNOT6L, AC007036.1, PMF1, MIR31HG, SPATS2L, SNHG5, STN1, FGF13, SMPD4, KLC2, PPP2CB, LRSAM1, USP24, ENSG00000231881, SULF2, BPNT1, ENSG00000274874, IL40,
ZNF610, MAPKAP1, C3orf86P, GARNL3, ENSG00000271380, SYNE1, AC027801.1, WDFY2, MAP2K5-DT, GGPS1, AL157813.1, TTC14, PTMA, ZNF713, F2, TIGD7, ZWILCH, USP28, RAPH1, SLC39A10, ZNF609, GDE1, GNB2, AC078846.1, SUPT20H,
RNASEH1-DT, LINC01547, ELF3, WDR47, TMEM39B, SNHG10, RNPC3-DT, HEXA-AS1, REC8, AKT1S1, CHCHD5, AL139424.1, PSMD9, WDR82, OPA1, UNG, MMAB, BATF2, HDHD3, VAMP1, MATCAP1, C1orf74, HSPA2, TTLL9, CDC6,
AC243585.2, ENSG00000250654, AC112220.2, ZNF606, NUP42, ZCCHC17, YIPF1, PRKD3, CNKSR3, ENSG00000270024, ZNF501, GORASP1, THTPA, PSMC3IP, ESCO2, GMNN, NIT2, LYRM4, ENSG00000241532, SGCE, NAT10, GID4, AP000936.1, ENSG00000278013, COQ4,
AHI1, DHX35, AFG1L, AL138831.2, FBXL4, WDR48, AKAP9, IGDCC3, MYADM, DSCR9, WEE2-AS1, SOX6, EFCAB7, MRPL19, LENG1, FERMT2, AC242426.3, PSMA5, ACADM, PLEKHG6, SETD1A, U2AF1L4, PCYOX1, SLC7A7, PSD,
CETN3, CDCA2, ZNRF1, PTS, TAF6, LOC100505942, LRP8, PNISR, RASAL1, POLR1C, ENSG00000273217, CFAP97, SLC9A1, USP47, SOS2, PIP4K2C, SPTLC2, C2CD5, C19orf38, NF2, SLC39A1, DNTTIP1, IFT38, CASP8, TRAPPC11,
CSGALNACT2-DT, MLLT3, SPPL2B, PSMD14-DT, NEURL2, ALDH1L1, SMC6, ENSG00000203441, USE1, TONSL, BRPF3, PAQR3, ZNF319, MSMO1, ANKZF1, IER3IP1, CORO2A, ATF6, GDF9, SLC9D1, GMEB2, AC245052.1, GNPTAB, SNAI1, ENSG00000245904,
FBXL15, UGDH-AS1, ATG4A, ENSG00000255568, FBXO21, MTNAP1, SUGT1P1, PRDM15, VPS26B, NEK2, KMT2D, DIDO1, PTBP2, TRIM33, EDC4, RRAGA, GTF3C3, TMEM263-DT, MAPK9-DT, CTU2, IRF2-DT, SVIL-AS1, SEPTIN7P9, CTDSPL2, G3BP2,
AL365295.1, NDUFAF8, NAF1, FBXW7, GPR146, LRRC37B, TET1, ENSG00000230438, MED15, TMED1, ETHE1, ANKRD50, MGAT2, TOPORS, PDGFD, SBK1, ZNF502, PHF20L1, SDCBP, ILF2, ENSG00000237298, PACSIN2, TXN2, RABGAP1, XXYLT1,
HNRNPH3, LOC105369167, INKA2, VAV3, FLYWCH1, NUP43, ENSG00000233203, TMED10, UTP11, FBXO36, PARD6B, XPO7, COXFA4, DCP1B, ENSG00000197912, CREB3L4, NICOL1, CANT1, ZNF625, AP3M1, CMTM4, AK9, ULBP3, ENSA, ODF2L,
DHX40, IQCN, POM121, BICD2, LOC105379699, RPL32, GLB1L, LCMT2, PPEF1, SLC6A1, REXO1, GLT8D1, TSPAN18, SEC14L5, ATRN, ANKRD24, FKBP8, CP, COPS8-DT, C2orf76, ABCC10, DERL1, TTC21A, AC040934.1, FTCDNL1,
ACTN2, ENSG00000279140, ETNPPL, SPAG5, ECHDC1, GSK3B-DT, GPATCH3, RAB5C, CD82, TBC1D8, AL583722.2, CNOT9, ENSG00000237854, RNF146, ASTE1, RBM33-DT, CCNF, MAP2K1, ENSG00000233008, FRS2, ENSG00000260000, MEIS2, SH3GL3, EEF1AKMT2, OSGEPL1,
ENSG00000234699, BMP2K, MFSD11, DUSP16, ACAD8, ENSG00000260249, SNX5, SPRY2, TMEM25, DNAJC5, PITHD1, SNHG4, C9orf163, EPHA5-AS1, PIAS2, PEX14, NREP, POLR2M, ARID1B, ENSG00000231294, AC067930.1, RINT1, HSDL2, ZNF621, ZAR1L,
POLR2C, ZNF226, LMBR1, TMEM18, EFTUD2, CRIM1, MRPL4, CFAP91, AL359182.1, SCOC, IL1RAP, TXLNA, SLC25A32, FLVCR1-DT, AK6, MARF1, AL355490.2, PLEKHB2, DTHD1, BZW1-AS1, LRRC75B, HAPSTR1, SIRT4, ZNF174, FXR1,
LINC01144, BCL2L12, CTAGE7P, ZNF500, PIGQ, RNA5SP174, MLST8, HIF1AN, RIBC2, RHBDD3, WWTR1, GATB, CAPN1-AS1, BTRC, AC073508.3, ZDHHC7, PIEZO1, GNA15-DT, PSMA6, CCNB1, UBE2V2, XPO1, LINC01767, SYVN1, MTMR9LP,
DNAJC6, PRKAG1, BORCS7, GSTCD, RFX5-AS1, USB1, COQ3, ATP6V0A4, TGDS, C22orf23, TBC1D2, MIR4519, MSL3P1, ATG13, PPT2-EGFL8, CA13, MIR6821, ENSG00000272931, ITGB1BP1, TPGS2, BRF2, MAML3, FBXO10, SMYD4, LOC124904478,
EXOC8, MIR4449, MIR4512, DIXDC1, HLA-DMB, HTRA2, BDNF-AS, BTN2A2, GAS1, WDR45B, TPRA1, TCF25, MELK, TNFSF13B, SENP2, AZIN1, ZEB1-AS1, PIGT, NLRP1, IMPA1, HMGCS1, EMC7, FOCAD, SACK1G, ACY3,
PEG10, MITD1, C4orf33, SETD3, EIF2S3, RNU7-160P, EMC2, ELP1, TSEN54, ITSN1, TMUB2, MICU3, PRKCSH, WBP1, ENSG00000230091, CRK, SLC2A13, TTBK2, TRABD2B, MRPS14, ST3GAL2, HDAC8, FANCA, SNHG31, HDGFL3,
RAP2A, NDFIP2, LOC124902280, RLF, MRPL55, TAF13, MIR6853, ENSG00000272662, TMEM234, ENSG00000251461, LRFN3, THUMPD3, UBE4B, BAZ2A, UPF2, VPS36, GLB1, BTN3A2, EFHD1, ZNF778, CTDP1-DT, PHLDB3, CRTC1, CAPN10, RASSF8-AS1,
KIAA0825, RNGTT, ZNF436-AS1, FAM149B1, MFF, MYH10, UBXN7-AS1, RALGPS2, RPS3A, KCNS1, ZNF428, CD27-AS1, ZFAND1, DCTN1, CCDC106, BTBD6, TBL1XR1, ENSG00000278144, ALPL, AC134349.1, CFAP20, RNF103, FAN1, ENSG00000269755, TMEM38B,
AC133550.3, SLC25A35, ZNF697, ENSG00000256030, UBE2I, FADS3, ABCC1, ENSG00000263020, WDR17, WNT10A, GCM2, RBBP5, CCDC97, ACAA1, TMEM128, UTP14A, C1QTNF2, AGAP2-AS1, SNAP47, TRIP4, MAP3K2, DCUN1D5, TMEM186, UBE3B, UTP23,
C1orf159, ATG4C, TBL1X, PRMT3, COX15, ADCK1, SPRED2, UBE2D3, PHF23, SASH1, AL627171.1, ASPHD2, CIAPIN1, ETFA, MRPL50, CCDC117, PRPS1, GLIDR, VPS9D1, MCL1, POLR2B, SLC12A5, ARF6, HDAC5, NUP155,
B4GALT1, CRIPT, ZNF232, PGLS, RRAGC-DT, CDC25B, ADAT2, ARRDC1-AS1, ENSG00000269403, LOC105369147, RPL12, COL4A5, TRIO, ZNF850, DPP9, ADAP2, TMEM169, SMIM15, SNHG16, GARIN5A, APEX1, OPRK1, NAA30, DDHD1, HSPE1,
IL16, ZBTB34, ADAP1, PPP4C, TAF3, IKZF1, CSNK1G3, ZFPL1, C10orf88B, FBXO30, GINS1, ABHD2, FASTKD1, ENSG00000273025, KANSL1, CYP19A1, SLC39A13, AC093010.2, CABLES1, KIAA1191, DCAF12, ENSG00000244036, ARIH2, AMER1, DYNLT2B,
KIF23, DCHS1, BNIP3L, PTPN12, ENSG00000267321, AL358472.4, UBE2Q2, TBC1D10B, CLHC1, PURG, CLTCL1, Z99943.1, AC113391.2, NIPSNAP3B, ANKRD55-AS1, IFT20, PPP1R8, SGO1, ENSG00000261029, CEP170, ZNF66, GLYCTK, AP000347.2, COQ10B, OLA1,
RRAGC, ENSG00000273062, AC004895.1, TP53BP1, PLK4, CAND2, SNHG33, PPM1L, LOC124906712, KCTD14, DLAT, APOO, HNRNPA2B1, FZD3, RBIS, ENSG00000267598, PHYH, NT5C, DRAP1, MDH1, RTEL1, TGM5, KIAA1958, KMO, ARL13B,
EMC8, PLPP6, ENSG00000280778, ADSS1, ZSCAN12, NTNG1, ZNHIT6, ENSG00000248092, NOP10, MAP7D1, ANAPC2, RMP24, PRR3, FGFR2, DPH1, THBS3-AS1, TM7SF3, BICRAL, ENSG00000265451, AGPS-DT, ERCC1, USP7, SLC3A2, HBP1, SNU13,
TEN1, ESR2, PDGFA, ENSG00000260404, AC022613.2, IER5, DCXR-DT, CHLSN, AC011445.2, PUS3, ITIH5, DNAJB11, ZNF271P, ENSG00000064489, IBA57, RCE1, DGKD, ZNF473, DMAP1, JMJD4, C10orf143, ZMYND19, NAGPA, LETM1, ENSG00000228293,
SH3YL1, GNAL, RPL27, TAF4, RMP64, TTC23L-AS1, CRTAC1, FANCL, PSMD6, TPD52L2, DYRK1A, TARS1, ENSG00000269921, ENSG00000237004, FIP1L1, DIAPH1, RBM42, ZC3H3, STK24, AC010319.5, ISY1-RAB43, RPL7, WIPF2, ABT1, SPHK1,
HELQ, ZNF700, ENSG00000255517, UROD, KLHDC2, SNRPF, TOE1, ENSG00000275294, MRPL39, CCDC102B, S1PR3, SHB, ZNF264, TMSB15B, UQCRB-AS1, HEBP2, DDX55, GFM1, UTP25, AP1G1, SEC16A, ZNF892, CKAP5, TMCO6, DCUN1D3,
CGGBP1, E2F5, DYNLL2-DT, ZCCHC10, C9orf78, REEP5, PLAGL2, CAPN1, ENSG00000215452, MPHOSPH10, RFX2, HNRNPUL2-BSCL2, CYP51A1, LRP3, GPAT4, ENSG00000233797, ANKRD53, AZI2, GVQW3, NDUFAF4, CTR9, FAM133A, CABP1-DT, ENSG00000233058, ZSCAN16-AS1,
METTL15, AC125494.1, ZNF594-DT, PPP1CC, KCNIP4, CNOT8, ZNF561-AS1, ZNF207, DNAJC17, RRAS, RARA, SKP2, PMPCA, SNORD95, ENSG00000106540, RDH11, LOC375196, DAP, AAAS, CTSV, PEMT, CDCA5, DMTF1, RC3H1-DT, MZT2B,
USP46, CDC27, RAF1, FGFR4, IMMP1L, LOC100506235, RAD51C, ZNF267, PIGP, MYB, BDNF, MRS2, MYL12B, PIP4P2, RPL7A, SERP1, ENSG00000258186, LTO1, NFKB2, GPALPP1, PHF7, LINC01551, AC025766.1, PCOLCE, ADCY7,
ERN1, METTL24, C1orf35, CHP1, IREB2, SYS1-DBNDD2, TRIM24, MIR3912, JAK2, GTPBP8, ZNF592, BRCA1, SUCLA2-AS1, MRPL51, NLRC5, ENSG00000200084, MRPL27, TSFM, MMS22L, YTHDF2, C2CD2, PHTF2, CDS2, USP20, WRN,
RBBP4, ENSG00000245281, ZNF682, ZNF606-AS1, BAP1, ENSG00000262587, POLD2, CTNNBIP1, MTDH, INTS2, NUP188, ENSG00000272277, STAT2, STAG3L4, USP31, DDRGK1, PDS5B, ADAT3, PSMB1, KDSR-DT, ENDOD1, PCLAF, USP54, CHAMP1, ENSG00000272752,
RRM1, BAG5, CKB, METTL22, S100PBP, TRIM26, MEF2C-AS2, SNRPG, EEF1AKMT3, ATP5MK, REEP3, LGR4, MLXIP, MUS81, ELOVL1, PPP6R3, GEMIN7, ATF1, THBS4, ZSWIM4, DENND5B-AS1, ASB1, DNAJC28, VPS13B, TRERF1,
CWF19L2, ENSG00000275406, HIVEP2, AC004908.2, TRIM23, AC097641.2, CDC40, DGCR2, ING1, ENSG00000213172, NOL12, OGFR, DTNB, CWC25, AL162412.1, TMEM39A, RSBN1L, ENSG00000260093, INGX, PAXBP1-AS1, GATM, EIF2D, TNRC6B, DHX36, NEMP2-DT,
HMG20A, CFAP61, SEH1L, SPEN-AS1, LIPA, ZNF461, MCF2L, DNTTIP2, MAN2C1, SIPA1L3, AL109614.1, YIF1A, ABHD13, FAM3C, NUDT1, CHPT1, NUDT13, DDX1, IRAK1BP1, SESN1, GLCCI1, GFRA2, UFD1-AS1, ZNF317, OSBPL8,
FRRS1, PIAS4, NR1D2, JPT1, AL353801.3, EXTL3-AS1, YME1L1, MMADHC, MAPK7, FARP2, ZNF251, DCAKD, ZNF696, OIP5-AS1, TFAP2A, PHF19, ENSG00000227543, DGKH, CDIN1, LAP3, CPTP, AL512604.3, POLR3G, USP12, CCNA1,
DYNC1LI2-DT, EXOSC6, TIMM8A, PLD5, BTBD7, TMEM255A, METTL1, DHRS4-AS1, LENG8, SEC11A, WDR41, SSU72, SYNJ2BP-COX16, NEDD4, PSAT1, DEPDC4, PLAAT1, ZNF431, SLC35G1, CTDSP2, C1D, HOXA5, TEX264, TMEM220, RAMAC,
BZW2, MIOS, RNF122, MGST3, TSNAX-DT, SLC34A1, AL353708.3, RYK, GLRX5, KLF5, ITPRIPL2, PGAP6, REV3L, PPP1R12C, DNMT3A, RPS7, RPL35AP17, PPP2R3B, VPS33B, GAREM2, CASP7, TTC27, CHMP7, YEATS4, LUC7L3,
PNKD, RPS27A, ZNF619, RNY4, TIPIN, UTP4, SSB, LGALS1, FAM114A2, TCP1, MPV17L2, APH1A, PPP1R35-AS1, NDST2, RPL13P5, MX1, IFI35, AL392046.1, ATIC, CEBPG, SAP30, SETX, HSF1, KHDC4, AHCYL1,
LINC03011, MIPOL1, GCH1, HACE1, PALS2, ENSG00000120709, DUSP11, RNASEK-C17orf49, MOSMO, UBE2G1, RPE, GHDC, C3, ENSG00000256966, CDC42EP3, SUGCT, DPH5, WDR7, BCKDHB, OTULIN-DT, LUC7L2, PDAP1, ENSG00000270604, LLPH, BPHL,
MFHAS1, PHC2, IKZF2, PGS1, LOC124903667, SFXN5, ARID4B, SCARB2, MIR4482, H3-3A, MMP11, PTPRD-DT, DNAJB4, OSTF1, CDK2AP2, COASY, AC012574.1, STAM-DT, FBXL20, OXA1L, NIPA1, AP2A2, TRAPPC3, RPL38, SUB1,
IGFBP7, FUBP1, IST1, CXXC4-AS1, ANKRD13A, ADGRL2, TRPV2, EEIG2, CCDC50, SNX7, AXDND1, EXTL2, COG1, FLVCR2, C8G, N4BP2L2, TRMT10B, ENSG00000282199, CAMK2D, PRRC2B, PIGH, KDM6A, USP22, SLC39A6, ADAM10,
ITM2C, ENSG00000235645, FAM204A, GOPC, ZNF211, ITPKA, EFCAB10, ENSG00000261459, SNHG17, NR1H2, CNIH3, H2AZ2-DT, SLC37A3, SRP9, SRSF3, FBXW8, RSPH4A, PARPBP, RBMS3-AS3, ENSG00000225981, UBL5, APH1B, DPP3, HSD17B11, ENSG00000231441,
YY1, LYN, YY1AP1, PLGRKT, BAG3, F8, ENSG00000249679, RANBP2, CADPS, ZNF2, RAB6B, C4orf46, SLC29A1, CASC3, FNDC3A, ENSG00000257433, ERAP2, LIN28B-AS1, RBL1, PPP1R12A, GRHL3, ZNF33A, CLNS1A, CCDC121, MYEF2,
MYH9, EPRS1, ENSG00000196951, ENSG00000260101, LYPLAL1, ANAPC1, MYO10, ENSG00000244573, UQCC1, RPL39, KHK, PGGT1B, STXBP5L, FER, MIA3, FRG1-DT, NECTIN2, WNT2B, AC091212.1, AC114488.3, PSMB7, TSGA10, AGK, RNF103-CHMP3, MKRN1,
TMEM168, TOP6BL, NDUFV3, RAPGEF4-AS1, SCARNA17, DHX29, RF02164, SEPTIN1, SRCAP, CEP43, HECTD2, ALG12, RBCK1, GADD45GIP1, BRAP, PEA15, RSL1D1, GALNT1, PSME3IP1, ADM, HECTD4, ENSG00000258777, ATXN2, RAB5A, KIF17,
LAMP1, LURAP1L-AS1, APAF1, HLA-F, EMC3, STIM1-AS1, AL358790.1, ICE2, SMIM29, TPGS1, SSH2, ACAP2, DDX6, ANKLE2, ARAP2, MRPL58, NCOA3, HIRA, AC013394.1, SEC14L1, HSPA4, PPHLN1, NXPH2, MAPK6-DT, ADGRV1,
INO80E, ZNF221, PDE7A, ENSG00000261575, ZBED3-AS1, MRPL43, IDH3B, CDK8, VTRNA2-1, NAT1, SP140L, ALG1, ENSG00000280607, SRPK2, LYRM2, ZNF669, ENSG00000283590, TMBIM4, AL035425.2, AP001062.2, ZNF19, RNF115, ATP6AP1, GRPEL1, ADA,
SLC39A9, CD101-AS1, SMARCE1, UNC79, ZFAND5, STAT1, SLC35A3, CEP89, CLCNKB, SPAG7, FBXO22, SEC22A, RNASE11, PPP3CB, CWC22, PTPN11, RORA, PIDD1, DGCR8, NBEAL1, SLC22A31, CDK5RAP2, ZSCAN2, SEC61G-DT, AGBL5-AS1,
ARAP1, PSMD4, ENSG00000233225, MED20, SMAD2, ATF2, CAMLG, CABLES2, ANGPTL4, FAM53B, RUVBL2, ENSG00000283563, GSKIP, SOD2, MASP1, SACK1F, POFUT3, P2RX4, BBLN, FNIP1, OAZ3, LINC02579, ARMC8, HSPE1-MOB4, RPS19BP1,
PCGF3-AS1, NQO2, TRMO, PYCR3, ENSG00000205464, SLC7A11, DCPH1, NFAT5, ANKRD33B, LOC101928053, ZNF627, UBA2, THOC2, ENSG00000272894, STOX1, CCDC86, TMEM138, AC015911.2, CBX6, DCDC2C, ENSG00000267858, EIF2B3, MIR4645, ARHGAP31, PELI2,
SLC43A2, CDC73, SENP1, ESRP1, ENSG00000255254, KCNH1, DNAJB1, GOLGA4, ENSG00000259060, DACT1, PET117, SPCS3-AS1, EMC10, SP4, LRIG3-DT, DAPK2, ENSG00000272969, CLPTM1L, ZNF23, AC108693.2, DNAJC8, TRIM39, TRAPPC6B, ULK2, ZNF605,
NFKBIZ, EIF5B, MRPL36, EIF4E, FSTL3, ENSG00000268186, SDHC, SYPL1, HNRNPA1, MAP1A, PUM2, ARFGAP3, DAZAP1, ENSG00000235689, ZNF664, ENSG00000124224, TSSC4, ATP6V0C, FAM124A, AKAP3, FAM227B, SLC60A2, GTPBP3, RSRP1, TM9SF3,
KRIT1, IKBKB-DT, MRPL22, HIP1, ADNP2, LINC01508, SPOP, C11orf71, RNA5SP207, ENSG00000248235, SBDS, SAP18, NPHP3, NAB1, POLE3, ANAPC11, PASK, PHF5A, NFS1, PRPF38A, MIA2, CHRDL2, RBM26, SMARCA2, ZCCHC9,
FKBP4, MBNL1, LOC107986277, PHAF1, EXOG, ACTRT3, C2orf42, LRRC49, CTU1, MIR3124, C1QL1, AC100835.1, LNCOC1, BRI3BP, ENSG00000260742, HSPA1B, TEAD1, ENSG00000181222, IGF1, KIF11, ARMC5, LOC124904890, ACLY, ANAPC16, SYT7,
ZNF600, SLC9A6, UFM1, TNRC6A, SIDT1, FDX2, CEP126, DLL1, KLC4, LIN28B, CD151, CELF2, C5orf63, AC104695.4, CLDN14, CISD2, AL592295.4, IPO8, WDR87, ENSG00000279799, TMEM43, ENSG00000255144, EMC1-AS1, GRSF1, NCOR1,
TRIM32, RNFT2, CREB3L2, KIF23-AS1, ERCC8, RPS17, CSTPP1, SERPINA6, PYGL, MSC-AS1, SCAMP2, SCARNA2, CPSF4, EXD1, CDH24, ATF7IP, NUMA1, EEA1, POP1, CUX2, GPRC5A, PLEKHO1, OSMR, SF3B1, CENPK,
RAD21-AS1, ENSG00000228175, HDDC2, BCAR3, ENSG00000221990, DPM2, CNNM4, NIP7, ISG20L2, DNAJC24, YARS2, RBM26-AS1, ENSG00000279212, HSPD1, RANBP9, VEZT, ABCB8, ENSG00000266929, ZMYM5, ABL1, RNASEH1, NDUFAB1, ENSG00000236514, ENSG00000228323, PSMD1,
DPY19L1, FKBP3, ENSG00000228816, ICA1, ZNF337, RAVER2, USP30, PDXP, MRPS9-AS1, ARL5B, TMTC2, MAPK8, SLC16A7, NAA16, ACBD7, L2HGDH, SVOP, CYP20A1, DLGAP4-AS1, CDKN2D, CENPBD1P, PCTP, HELB, USP53, DOK2,
FBXO34-AS1, AIP, PARP14, RSPRY1, CCDC150, RGS7, SRSF2, ENSG00000226803, AC009133.4, KCTD20, ZKSCAN1, PELI1, ADPGK, EVL, SNORD48, TMEM126B, ZCCHC8, ASXL1, NDUFS7, SOX13, VAPA, ZNF227, HSPA13, SLAMF1, SPRED1,
ZNF487, PSMB3, OSGEPL1-AS1, TCTN3, OTUD5, TFAM, CHCHD4, ENSG00000230185, EPHA5, GOT1-DT, TMED4, AP000692.2, ZSCAN21, MBD2, IDH1-AS1, AC137630.3, NUP98, SLC12A9, NOL11, SPNS1, AL035701.1, VASP, DMC1, CMC1, HHAT,
AC097639.1, PFDN4, ARMH3, LCAT, NUP93-DT, MIB2, DTL, NOB1, GSK3B, RPS18, SMIM12, LINC01844, SUPT7L, MAGI1, ALDH2, SPRTN, AASDH, COQ8A, SLC60A2-DT, MIR933, SOCS2-AS1, CLCC1, AC004839.2, RNASEH2B, ELAPOR2,
FGFR1OP2, ZMAT3, RNF32, RBM8A, METAP2, POLL, IRX3, LRWD1, ATP5PF, DERL2, AL160291.1, KIF20A, NSMCE4A, PPP1R14B, RPS21, UXS1, SEPTIN7-DT, CROCC, NOP53, WDHD1, TALDO1, TNFAIP8, COX4I1, CDKL3, TWNK,
ENSG00000267022, ZBTB14, ENSG00000166848, ENSG00000140650, RXRB, LIPT2, RNF169, LCORL, ARHGAP1, AL691432.2, FANCM, YWHAQ, MTLN, NOP9, COA6, WDR89, ATF7-NPFF, LOC124903037, LINC02068, NCKIPSD, MIR4487, LOC105370532, HELLS, AC084809.1, ENSG00000271741,
AP3S1, LRRC37A3, CDK10, NSUN3, MCM8-AS1, DAP3, LDHC, PRSS23, RPS6KA3, ZBTB22, TRMT1L, ENSG00000230910, EXOSC7, ENSG00000283352, UBE4A, HSPBP1, SMYD2, MAP3K7, NUS1, KGD4, TMED7-TICAM2, KLF4, PDGFC, TMOD1, PSMG2,
MACC1, PROSER2, NUP50, AC005785.1, MIR5087, GTF2I, CCDC175, TMEM217, ZNF850-DT, RRP15, P4HB, ENSG00000224043, FAM193B, TAP2, MRPS25, CAPS2, ENSG00000230955, ACTR10, PPP2R2D, RIMOC1, CMBL, AL139288.1, KARS1, BNIP2, ZNF566,
POP4, MCRS1, ZNF341-AS1, ZNF782, RPS6, ADSL, B9D1, CDKN2C, SPTSSA, CACUL1, CCNDBP1, LOC101926907, NAB2, DCAF13, NOP16, PSMC6, CPSF3, SARS1, USP40, RTCA, NOP2, NFE2L2, DANCR, ENSG00000255198, HSD17B12,
RUFY1, ERH, DIPK1A, RRS1, EME1, SPHK2, ENSG00000259066, C21orf58, ENSG00000264920, LSM7, CRYZL2P-SEC16B, RUNDC1, ENSG00000103472, MCRIP1, PLPPR5, LMNTD2, DAND5, RPL19, ANKRD46, TYW1, NT5DC1, GDPD1, MED12, ENSG00000244879, PTGDR2,
H1-3, LINC01465, ENSG00000250222, SEC63, GNL3, EIF3I, ABITRAM, SNRPC, AC103724.3, ENSG00000203321, QRICH1, GVINP1, DPH7, GCLM, STAG3L5P, ATP6AP1-DT, MAVS, MCFD2, CLOCK, CFAP184, GLMP, GOLM2, UFSP2, XAB2, TAF5L,
PHYKPL, YTHDF3, GCN1, RCOR3, AC007405.3, ORC2, COA4, FAM219A, ADGRL4, PAIP1, SKAP2, BORCS8, PNPT1, ABCB7, DAAM1, CTNNA1-AS1, CHAF1B, HNRNPA0, PTK7, SH3BP5L, KIN, KIF22, SAP130, ENSG00000273734, MAPK3,
SMG1P1, SHMT1, MED28, CHTF8, LSG1, SMIM26, PFDN2, UBOX5, MED18, COX7C, ZC3H15, SMARCAL1, P4HA1, USP19, SLC27A5, ENSG00000151327, FGF13-AS1, AGL, ROCK1, MIR3613, RAB27A, PDCD1LG2, CDR2, RCC1L, PIGG,
SMC3, SEC24B, AKIRIN2, ATP5MF, SLCO5A1, DENND4A, DGKE, HMGB2, FCHSD2, AC010336.2, DUS2, RND2, GBA2, SRM, SPATA24, AFF1, ITGB8, RAD51B, TYRO3, CDHR3, CBX5, EIF2AK3-DT, GNAO1-DT, ENSG00000176654, ENSG00000260526,
METTL26, ATN1, ENSG00000226314, AL137856.1, ENSG00000260493, LTA4H, CDK17, TPMT, MYO9A, CNIH4, ARMH4, BANF1, ZFHX2, SMAD6, DDX54, PYCR2, DLGAP4, ZSWIM9, LIG1, VEZF1, LTA, HCP5, LIMD2, MTA2, AKAP10,
WDR36, STXBP5-AS1, ZNF91, AC025442.1, RMND1, C5orf24, RIPOR1, MRPL44, DFFB, DLG1, KLHL21, GFUS, ENSG00000256248, NTF3, ENSG00000280530, AC093512.1, LINC03021, SRP72, SIKE1, NUF2, OPTN, DECR2, SMIM20, ZNF714, ARHGAP32,
AMMECR1, NAGLU, VPS4A, ANKRD36B, ENSG00000277524, TUBA1B, DCBLD1, ENSG00000233246, WASHC2C, MAP9, ENSG00000247324, SMURF2, PGM2, ING5, ECSIT, TARBP2, C12orf60, ZBTB6, SEC13, SCNN1A, URB2, ZNF585A, FAM228B, PPP5D1P, PKMYT1,
NDUFC2, ENSG00000253477, MGAT1, SLC5A11, ENSG00000237436, CASP10, PJVK, RWDD2B, ENSG00000258674, MIR4453HG, SERBP1, ENPP1, PTAR1, RBM38, BCAM, ENSG00000227014, CARMIL2, TSNARE1, NOAZFP, CHROMR, AC024575.1, BANK1, NUTM1, ARFGEF1-DT, ACCS,
CNTD1, ARMCX5, SLC35D4, TPST2, SGTA, GPS2, TTI1, CENPF, CARS2, FBXL5, BBOF1, JADE2, GPR137, ZNF699, ENSG00000269590, MYL6, SLC4A8-AS1, AGA, ENSG00000231397, RPS4XP16, BBS12, ATP5MC2, AC127002.2, RPL11, HSPA14
